# UBE3C

Organism: Homo sapiens
Source: miEAA, miRTarBase mature

microRNAs (27):
- hsa-let-7a-5p
- hsa-let-7g-5p
- hsa-miR-10a-5p
- hsa-miR-136-3p
- hsa-miR-15a-5p
- hsa-miR-15b-5p
- hsa-miR-16-5p
- hsa-miR-17-5p
- hsa-miR-195-5p
- hsa-miR-26b-5p
- hsa-miR-30a-5p
- hsa-miR-30b-5p
- hsa-miR-30c-5p
- hsa-miR-30d-5p
- hsa-miR-30e-5p
- hsa-miR-3153
- hsa-miR-34a-5p
- hsa-miR-3714
- hsa-miR-4297
- hsa-miR-4668-5p
- hsa-miR-532-5p
- hsa-miR-548an
- hsa-miR-5581-5p
- hsa-miR-6733-5p
- hsa-miR-6739-5p
- hsa-miR-7-5p
- hsa-miR-922
